# hsa-miR-5004-3p

Organism: Homo sapiens
Source: DIANA-TarBase v9

Targets supported by HITS-CLIP (98):
- ADCYAP1R1 (ADCYAP receptor type I)
- ADGRL3 (adhesion G protein-coupled receptor L3)
- AKAP12 (A-kinase anchoring protein 12)
- ALDH7A1 (aldehyde dehydrogenase 7 family member A1)
- ANKRD46 (ankyrin repeat domain 46)
- AP3B1 (adaptor related protein complex 3 subunit beta 1)
- APC (APC regulator of Wnt signaling pathway)
- ARID4A (AT-rich interaction domain 4A)
- ASCC3 (activating signal cointegrator 1 complex subunit 3)
- ATP5MC3 (ATP synthase membrane subunit c locus 3)
- BAHCC1 (BAH domain and coiled-coil containing 1)
- BAZ2B (bromodomain adjacent to zinc finger domain 2B)
- BMP3 (bone morphogenetic protein 3)
- BRAP (BRCA1 associated protein)
- BRD10 (bromodomain containing 10)
- BTBD10 (BTB domain containing 10)
- CACHD1 (cache domain containing 1)
- CDC42BPB (CDC42 binding protein kinase beta)
- CDK13 (cyclin dependent kinase 13)
- CHD9 (chromodomain helicase DNA binding protein 9)
- COL4A5 (collagen type IV alpha 5 chain)
- DNAJC2 (DnaJ heat shock protein family (Hsp40) member C2)
- DSEL (dermatan sulfate epimerase like)
- EIF4A1 (eukaryotic translation initiation factor 4A1)
- EIF4A2 (eukaryotic translation initiation factor 4A2)
- EPHA4 (EPH receptor A4)
- FAM13B (family with sequence similarity 13 member B)
- FBXO30 (F-box protein 30)
- FOXJ3 (forkhead box J3)
- GNAL (G protein subunit alpha L)
- GOLGB1 (golgin B1)
- GRIA2 (glutamate ionotropic receptor AMPA type subunit 2)
- H2AC14 (H2A clustered histone 14)
- HACD3 (3-hydroxyacyl-CoA dehydratase 3)
- HIF1A (hypoxia inducible factor 1 subunit alpha)
- IGF2BP3 (insulin like growth factor 2 mRNA binding protein 3)
- IRS2 (insulin receptor substrate 2)
- ITGA2 (integrin subunit alpha 2)
- JAKMIP2 (janus kinase and microtubule interacting protein 2)
- KDM3B (lysine demethylase 3B)
- KIF1B (kinesin family member 1B)
- LONRF1 (LON peptidase N-terminal domain and ring finger 1)
- LRRC49 (leucine rich repeat containing 49)
- MACF1 (microtubule actin crosslinking factor 1)
- MAP1B (microtubule associated protein 1B)
- MAP2K4 (mitogen-activated protein kinase kinase 4)
- MAPT (microtubule associated protein tau)
- MLLT10 (MLLT10 histone lysine methyltransferase DOT1L cofactor)
- MSANTD3-TMEFF1 (MSANTD3-TMEFF1 readthrough)
- MT-ATP6 (mitochondrially encoded ATP synthase 6)
- MTSS1 (MTSS I-BAR domain containing 1)
- MTX2 (metaxin 2)
- MXD1 (MAX dimerization protein 1)
- NBEA (neurobeachin)
- NRN1 (neuritin 1)
- PAIP2 (poly(A) binding protein interacting protein 2)
- PALS2 (protein associated with LIN7 2, MAGUK p55 family member)
- PDS5B (PDS5 cohesin associated factor B)
- PGRMC1 (progesterone receptor membrane component 1)
- PHAX (phosphorylated adaptor for RNA export)
- PLCE1 (phospholipase C epsilon 1)
- PPP2R5D (protein phosphatase 2 regulatory subunit B'delta)
- PRP4K (pre-mRNA processing factor kinase PRP4K)
- PRPF8 (pre-mRNA processing factor 8)
- PTPRD (protein tyrosine phosphatase receptor type D)
- PTPRK (protein tyrosine phosphatase receptor type K)
- PYGO1 (pygopus family PHD finger 1)
- QSER1 (glutamine and serine rich 1)
- RAB3GAP1 (RAB3 GTPase activating protein catalytic subunit 1)
- RAB5A (RAB5A, member RAS oncogene family)
- RBM23 (RNA binding motif protein 23)
- RPL4 (ribosomal protein L4)
- RTN4RL1 (reticulon 4 receptor like 1)
- SAFB (scaffold attachment factor B)
- SLITRK2 (SLIT and NTRK like family member 2)
- SMAP1 (small ArfGAP 1)
- SON (SON DNA and RNA binding protein)
- SREK1 (splicing regulatory glutamic acid and lysine rich protein 1)
- SRGAP1 (SLIT-ROBO Rho GTPase activating protein 1)
- ST3GAL1 (ST3 beta-galactoside alpha-2,3-sialyltransferase 1)
- STYX (serine/threonine/tyrosine interacting protein)
- SUGT1 (SGT1 assembly cochaperone of MIS12 kinetochore complex)
- TIAL1 (TIA1 cytotoxic granule associated RNA binding protein like 1)
- TMEFF1 (transmembrane protein with EGF like and two follistatin like domains 1)
- TUBA1B (tubulin alpha 1b)
- UBR3 (ubiquitin protein ligase E3 component n-recognin 3)
- UQCRQ (ubiquinol-cytochrome c reductase complex III subunit VII)
- USP34 (ubiquitin specific peptidase 34)
- USP9X (ubiquitin specific peptidase 9 X-linked)
- VLDLR (very low density lipoprotein receptor)
- VPS35 (VPS35 retromer complex component)
- WARS2 (tryptophanyl tRNA synthetase 2, mitochondrial)
- WDFY3 (WD repeat and FYVE domain containing 3)
- YWHAG (tyrosine 3-monooxygenase/tryptophan 5-monooxygenase activation protein gamma)
- ZC3H13 (zinc finger CCCH-type containing 13)
- ZMAT2 (zinc finger matrin-type 2)
- ZNF143 (zinc finger protein 143)
- ZNF704 (zinc finger protein 704)
